Organism: Homo sapiens
Source: Harmonizome dataset GeneSigDB Published Gene Signatures
Set type: PubMedID
Association: gene-PubMedID associations by PubMedID of publication reporting gene signature
Measurement: association by data aggregation

Genes (36):
ACSL3 ACSL4 AIFM2 AMHR2 ATP1B3 CEBPB CPA1 CREG1 CYP11A1 CYP17A1 DHCR7 DLGAP1 EGLN3 GSTA1 HAO2 HMGCS1 HMGCS2 IDH1 IL4R LGALS9 LHCGR LPAR1 MSMO1 MYCN NDRG2
NPPC PEBP1 PGR PLA2G1B PLPP2 S100G SLC16A1 SLCO2A1 STAR VEGFA VLDLR

Gene list: 15901920-Table5
Study: PMID:15901920
Link: http://genesigdb.org/genesigdb/signaturedetail.jsp?signatureId=15901920-Table5
